# lysophospholipid:sodium symporter activity (GO:0051978)

Organism: Homo sapiens
Source: miEAA, GO Annotations indirect mature

microRNAs (47):
hsa-miR-4707-3p, hsa-miR-186-3p, hsa-miR-3934-5p, hsa-miR-17-5p, hsa-miR-449b-3p, hsa-miR-4691-3p, hsa-miR-6506-5p, hsa-miR-302c-3p, hsa-miR-150-5p, hsa-miR-372-3p, hsa-miR-20a-5p, hsa-miR-302d-3p, hsa-miR-1913, hsa-miR-106a-5p, hsa-miR-7107-5p, hsa-miR-519d-3p, hsa-miR-302b-3p, hsa-miR-520a-3p, hsa-miR-302a-3p, hsa-miR-526b-3p, hsa-miR-324-3p, hsa-miR-508-5p, hsa-miR-1234-3p, hsa-miR-18a-3p, hsa-miR-125a-3p,
hsa-miR-764, hsa-miR-520b-3p, hsa-miR-106b-5p, hsa-miR-373-3p, hsa-miR-7703, hsa-miR-520c-3p, hsa-miR-5186, hsa-miR-619-5p, hsa-miR-4793-3p, hsa-miR-4731-5p, hsa-miR-6778-3p, hsa-miR-520h, hsa-miR-520g-3p, hsa-miR-20b-5p, hsa-miR-5089-5p, hsa-miR-512-3p, hsa-miR-302e, hsa-miR-5589-5p, hsa-miR-520e-3p, hsa-miR-520d-3p, hsa-miR-4252, hsa-miR-93-5p
